Organism: Danio rerio
Source: Alliance of Genome Resources disease annotations
Evidence codes: IEA electronic annotation

Associated genes (1):
- kat6a (lysine acetyltransferase 6A): implicated via orthology, IEA based on KAT6A (Hsa)

Disease: Arboleda-Tham syndrome
An autosomal dominant intellectual developmental disorder that has material basis in an autosomal dominant mutation of the KAT6A gene on chromosome 8p11.21.
Identifier: DOID:0070062
Synonyms: ARTHS; autosomal dominant intellectual disability-craniofacial anomalies-cardiac defects syndrome; autosomal dominant mental retardation 32; autosomal dominant non-syndromic intellectual disability 32; KAT6A-RELATED CONDITION; KAT6A-RELATED DISORDERS
Parent terms: is a autosomal dominant intellectual developmental disorder; is a microcephaly; is a syndrome; is a Multiple Abnormalities; is a Developmental Disabilities
